Organism: Mus musculus
Source: miEAA, GO Annotations indirect mature

microRNAs (54):
mmu-let-7b-5p, mmu-miR-106a-5p, mmu-miR-106b-5p, mmu-miR-1187, mmu-miR-124-3p, mmu-miR-125a-5p, mmu-miR-125b-5p, mmu-miR-139-5p, mmu-miR-155-5p, mmu-miR-15a-5p, mmu-miR-16-5p, mmu-miR-17-5p, mmu-miR-181a-5p, mmu-miR-1904, mmu-miR-195a-5p, mmu-miR-204-5p, mmu-miR-20a-5p, mmu-miR-210-3p, mmu-miR-210-5p, mmu-miR-221-3p, mmu-miR-223-3p, mmu-miR-23a-3p, mmu-miR-27a-3p, mmu-miR-29b-3p, mmu-miR-3082-5p,
mmu-miR-3098-3p, mmu-miR-30b-3p, mmu-miR-30e-5p, mmu-miR-3105-3p, mmu-miR-329-3p, mmu-miR-340-5p, mmu-miR-34a-5p, mmu-miR-34b-5p, mmu-miR-362-3p, mmu-miR-376b-3p, mmu-miR-425-5p, mmu-miR-429-3p, mmu-miR-449a-5p, mmu-miR-466a-5p, mmu-miR-466d-5p, mmu-miR-466e-5p, mmu-miR-466f-3p, mmu-miR-466i-5p, mmu-miR-466k, mmu-miR-466l-5p, mmu-miR-466p-5p, mmu-miR-466q, mmu-miR-467f, mmu-miR-497a-5p, mmu-miR-503-5p,
mmu-miR-5135, mmu-miR-665-3p, mmu-miR-669c-3p, mmu-miR-93-5p

microRNA set: regulation of mitochondrial membrane permeability (GO:0046902)
